Phenotype: spindle orientation variant AB or P1 early emb
Species: Caenorhabditis elegans
Database: WormBase phenotype annotations
Description: The orientation of the spindle is aberrant in either the AB or the P1 cell.
Identifier: WBPhenotype:0001106
Parent terms: is a spindle orientation defective early emb

Genes whose perturbation gives this phenotype (45):
- rsa-1 (Serine/threonine-protein phosphatase 2A regulatory subunit rsa-1): (RNAi) WBPaper00005599
- kbp-4 (KNL (kinetochore null) Binding Protein): (RNAi) WBPaper00028355
- cye-1 (G1/S-specific cyclin-E): (RNAi) WBPaper00005599
- par-1 (Serine/threonine-protein kinase par-1): (allele) WBPaper00001032
- cdc-42 (Cell division control protein 42 homolog): (RNAi) WBPaper00005843
- puf-3 (PUM-HD domain-containing protein): (RNAi) WBPaper00005599
- dli-1 (Dynein light intermediate chain): (RNAi) WBPaper00005599
- ify-1 (Securin-like protein): (RNAi) WBPaper00005599
- rab-18 (Ras-related protein Rab-18): (RNAi) WBPaper00028355
- smc-4 (Structural maintenance of chromosomes protein 4): (RNAi) WBPaper00005599
- hmp-2 (Armadillo/beta-catenin-like repeat protein;Beta-catenin-like protein hmp-2): (RNAi) WBPaper00005599
- mbk-2 (Dual specificity tyrosine-phosphorylation-regulated kinase mbk-2): (RNAi) WBPaper00005599
- K07C11.11 (ncRNA): (RNAi) WBPaper00005599
- cyb-3 (G2/mitotic-specific cyclin-B3): (RNAi) WBPaper00005599
- hel-1 (Spliceosome RNA helicase DDX39B homolog): (RNAi) WBPaper00005599
- air-1 (Aurora kinase): (RNAi) WBPaper00005599; (RNAi) WBPaper00003325
- ooc-3 (Chloride channel CLIC-like protein 1): (RNAi) WBPaper00004183
- sart-3 (Spliceosome associated factor 3, U4/U6 recycling protein): (RNAi) WBPaper00005599
- F54E7.9 (N-terminal methionine N(alpha)-acetyltransferase NatE): (RNAi) WBPaper00028355
- gpr-1 (G-protein regulator 1): (RNAi) WBPaper00005599
- rfc-3 (Replication factor C subunit 3): (RNAi) WBPaper00005599
- par-5 (14-3-3 domain-containing protein;14-3-3-like protein 1): (allele) WBPaper00005079
- ruvb-2 (RuvB-like 2): (RNAi) WBPaper00005599
- par-4 (Serine/threonine-protein kinase par-4): (allele) WBPaper00001032
- zyg-11 (Early embryogenesis protein zyg-11): (RNAi) WBPaper00005599
- top-2 (DNA topoisomerase 2 top-2): (RNAi) WBPaper00005599
- spn-4 (RRM domain-containing protein): (RNAi) WBPaper00004995
- gpr-2 (G-protein regulator 2): (RNAi) WBPaper00005599
- mel-28 (Protein mel-28): (RNAi) WBPaper00005599
- npp-1 (Nucleoporin Nup54 alpha-helical domain-containing protein): (RNAi) WBPaper00005599
- par-2 (RING-type domain-containing protein): (allele) WBPaper00001032; (RNAi) WBPaper00028355
- skp-1 (mammalian SKIP (Ski interacting protein) homolog): (RNAi) WBPaper00005599
- lin-5 (Spindle apparatus protein lin-5): (RNAi) WBPaper00005599
- T04A8.7 (1,4-alpha-glucan branching enzyme): (RNAi) WBPaper00005599
- cin-4 (DNA topoisomerase-like protein cin-4): (RNAi) WBPaper00005599
- cyp-31A2 (CYtochrome P450 family): (RNAi) WBPaper00005599
- let-99 (Protein let-99): (allele) WB:WBVar00241974; (RNAi) WBPaper00005599
- F58B6.11 (uncharacterized protein): (RNAi) WBPaper00028355
- atad-3 (ATPase family AAA domain-containing protein 3): (RNAi) WBPaper00005599
- par-3 (PDZ domain-containing protein;Partitioning defective protein 3): (allele) WBPaper00001032; (RNAi) WBPaper00028355; (RNAi) WBPaper00004183
- pri-2 (DNA primase large subunit): (RNAi) WBPaper00005599
- ddx-23 (putative ATP-dependent RNA helicase DDX23): (RNAi) WBPaper00005599
- syf-1 (Pre-mRNA-splicing factor SYF1): (RNAi) WBPaper00005599
- lrr-1 (PIF1/LRR1 pleckstrin homology domain-containing protein): (RNAi) WBPaper00005599
- mex-6 (Zinc finger protein mex-6): (RNAi) WBPaper00005599
